# negative regulation of adiponectin secretion

Organism: Sus scrofa
Source: Gene Ontology annotations
Aspect: biological process
Evidence codes: IEA electronic annotation

Any process that stops, prevents, or reduces the frequency, rate or extent of the regulated release of adiponectin from a cell.

Genes annotated directly (1):
- RAB11FIP3 (RAB11 family interacting protein 3): involved in, IEA

Identifier: GO:0070164
Synonyms: down regulation of adiponectin secretion; down-regulation of adiponectin secretion; downregulation of adiponectin secretion
Parent terms: is a negative regulation of hormone secretion; is a negative regulation of protein secretion; is a negative regulation of multicellular organismal process; is a regulation of adiponectin secretion
Regulates: negatively regulates adiponectin secretion
